UDP-glucuronosyltransferase 1A1 (UGT1A1)
Therapeutic Target Database, clinical trial target

Gene: UGT1A1
Synonyms: UGT1A1; Bilirubin-specific UDPGT isozyme 1; hUG-BR1; UDP-glucuronosyltransferase 1-1; UDPGT 1-1; UGT1*1; UGT1-01; UGT1.1; UDP-glucuronosyltransferase 1A isoform 1
EC number: EC 2.4.1.17
Function: UDP-glucuronosyltransferase (UGT) that catalyzes phase II biotransformation reactions in which lipophilic substrates are conjugated with glucuronic acid to increase the metabolite's water solubility, thereby facilitating excretion into either the urine or bile. Essential for the elimination and detoxification of drugs, xenobiotics and endogenous compounds. Catalyzes the glucuronidation of endogenous estrogen hormones such as estradiol, estrone and estriol. Involved in the glucuronidation of bilirubin, a degradation product occurring in the normal catabolic pathway that breaks down heme in vertebrates. Also catalyzes the glucuronidation the isoflavones genistein, daidzein, glycitein, formononetin, biochanin A and prunetin, which are phytoestrogens with anticancer and cardiovascular properties. Involved in the glucuronidation of the AGTR1 angiotensin receptor antagonist losartan, a drug which can inhibit the effect of angiotensin II. Involved in the biotransformation of 7-ethyl-10-hydroxycamptothecin (SN-38), the pharmacologically active metabolite of the anticancer drug irinotecan.

Drugs by highest clinical status
Phase 1/2: AT-342
